ZC3HAV1 human tf ARCHS4 coexpression
Homo sapiens, Enrichr library ARCHS4 TFs Coexp

Set type: genes whose expression correlates most with the named gene across public RNA-seq samples
Resource: http://amp.pharm.mssm.edu/archs4

Genes (299):
SMIM5 PARP12 NT5C3A RP11-369K16.1 OASL FUT1 ACTR3 CAPZA1 GHDC TRIM38 NCOR1 CTD-3092A11.1 RP11-686D22.10 DPY19L2 SLC47A2 PLSCR1 FRRS1 ITGA2B CD53 NLRP12 UPRT GPSM3 PLGLB2 STRN3 RP1-130L23.1
SNAP29 TSPAN32 IL7R UTP23 POGLUT1 TMEM183A PRCC BCKDK CYTIP SAXO5 TOP2B ZFP57 RASSF5 RP11-798K23.5 NFKBIZ XAF1 MCOLN3 AC093616.4 RASSF3 P4HTM SNX20 AC245100.1 GBP4 PTPN2 MFNG
DOCK11 LSM1 DDX60L ASCC2 GP9 GAB3 ATM PARP9 NUP50 PPIE SLC44A1 IRF1 NCAPH2 CASP10 DTX3L PARP14 LIMS3 RRN3P1 ITSN2 ANKRD54 ETS1 SPCS2 RP11-603J24.9 RP11-460G11.2 CARD8
PRKCH NFE2L2 UBA7 HIVEP3 MPP4 SLC48A1 SET ILK PDLIM1 PHC3 GFOD1 IL5RA KPNA3 PAQR7 ANKRD40 C1orf56 GVINP1 FAM204A TXNDC12 RREB1 DGKZ UBE2F RFC5 IL10RA STAT2
CPNE8 CYLD ZNFX1 GMPPB PHKA2 MCM3 HDDC3 DOCK2 CDC42SE1 MTND1P8 SHKBP1 THAP5 GYPB APOL6 SSX2IP WDR37 PPP1CB PTPRC N4BP2L1 COMTD1 SPTLC2 CAPN11 ISG20 PAN3 CTTN
INPP5B EXOC3L2 SIRT5 MROH8 UBOX5 RHOF RPS6KB2 DOCK10 ENPP6 RARA WIPF1 FAM169BP ULK3 KLHDC2 SERTAD3 FYB1 TAP1 WTAP PRXL2C TYW5 CTC-281F24.3 EIF2S3 SLX4 SFT2D1 CHP1
ST3GAL6 EAPP TNFAIP3 GOLGB1 HAUS8 RESF1 HEATR4 ALPK1 HDAC10 COQ8B TNFSF13B ZNF350 HERC5 JAK3 IAH1 CENPK CASP1 MX2 TMC8 ITK CD28 LCP2 ETFA PIP4K2A RTN3P1
STXBP2 CLEC2D PPOX ZSWIM1 UBE2D4 DEF6 C2orf68 LYST RIGI ZBTB25 THOC7 TRAF3IP3 NLRC5 ATXN7 SRP9P1 LKAAEAR1 PARL APOBEC3C GP6 TPST2 MBOAT2 CTB-133G6.1 ZNF563 GPR83 STK4
CTD-2207O23.3 CD274 TRPC6 PARP8 AC009963.3 LMO2 FUT8 GYPA NUDT19 DPF2 STK17B BECN1 ANKRD44 EPSTI1 CASP8 VPS16 ENOSF1 DAXX SPCS2P4 ACAP1 SLC37A1 TMEM63A ATP11B HEBP2 RPL7P23
ARHGAP15 CD69 SP110 QPCT GBP2 SNAP23 SFT2D3 ZDHHC2 SCCPDH ARHGAP30 APH1B WDR55 STARD5 BROX BNIP2 HTRA4 SLFN5 NCKAP1L AC009977.1 MAP3K5 DNAJC3 RMND5A MBNL1 ARPC4 TMTC3
MOB1A DNPEP TNFAIP8 CTB-134H23.3 TMEM179B CD48 NDC1 ITGA4 RSAD2 MIER1 IKZF1 CASP4 ARFGAP3 RNF149 AGAP6 GYPE KRT18P41 COG6 AMT TMEM230 JAK1 EDEM1 USP21 LTB4R2 POLN
RAP2C TXNL1 C16orf54 OAS1 DOCK8 CARS2 IFIH1 SAMD9L LBX2 MED12L FTH1P16 EXOSC4 LRRFIP1 DDX60 ZC3H4 ERLEC1 NMI ANKRD10 CDC42SE2 PHACTR2 GUSB GEMIN7 SP100 SAMD9
